Alopecia universalis
Homo sapiens, Human Phenotype Ontology gene annotations

Loss of all hair on the entire body.

Identifier: HP:0002289
Synonyms: Alopecia, complete
Parent terms: is a Alopecia

Genes with this phenotype in their diseases (15):
- AHSG (alpha 2-HS glycoprotein): alopecia-intellectual disability syndrome 1 (OMIM:203650, 3/7)
- AIRE (autoimmune regulator): autoimmune polyendocrine syndrome type 1 (OMIM:240300, 1/4)
- DSP (desmoplakin): lethal acantholytic epidermolysis bullosa (OMIM:609638, 3/3)
- HR (HR lysine demethylase and nuclear receptor corepressor): alopecia universalis congenita (OMIM:203655, 11/11); Alopecia universalis (ORPHA:701, very frequent)
- IL2RA (interleukin 2 receptor subunit alpha): immunodeficiency due to CD25 deficiency (OMIM:606367, 1/1)
- KRT81 (keratin 81): monilethrix 2 (OMIM:621169, 1/1)
- LMNA (lamin A/C): LMNA-related cardiocutaneous progeria syndrome (ORPHA:363618, very frequent)
- NHEJ1 (non-homologous end joining factor 1): Cernunnos-XLF deficiency (OMIM:611291, 1/1)
- PERP (p53 apoptosis effector related to PMP22): Olmsted syndrome 2 (OMIM:619208, 1/1)
- PKP1 (plakophilin 1): Ectodermal dysplasia-skin fragility syndrome (ORPHA:158668, frequent)
- PTCRA (pre T cell antigen receptor alpha): immunodeficiency 126, susceptibility to (OMIM:620931, 1/1)
- RNU6ATAC (RNA, U6atac small nuclear): Mendez-Johnson immunoneurologic syndrome (OMIM:621585, 1/1)
- SNRPE (small nuclear ribonucleoprotein polypeptide E): hypotrichosis 11 (OMIM:615059, 2/8)
- TRPV3 (transient receptor potential cation channel subfamily V member 3): Olmsted syndrome 1 (OMIM:614594, occasional)
- VDR (vitamin D receptor): vitamin D-dependent rickets, type 2A (OMIM:277440, 1/1)
